GO term: gamma-glutamylcyclotransferase activity
Species: Arabidopsis thaliana
Database: Gene Ontology annotations
Description: Catalysis of the reaction: (5-L-glutamyl)-L-amino acid = 5-oxoproline + L-amino acid.
Identifier: GO:0003839
Synonyms: (5-L-glutamyl)-L-amino-acid 5-glutamyltransferase (cyclizing); gamma-glutamyl-amino acid cyclotransferase activity; gamma-L-glutamylcyclotransferase activity; L-glutamic cyclase activity
Parent terms: is a amidine-lyase activity
Aspect: molecular function
Evidence codes: EXP inferred from experiment; IDA direct assay; IEA electronic annotation

Genes annotated directly (2):
- AT4G31290 (ChaC-like family protein): enables, EXP PMID:25716890; IEA
- AT5G26220 (ChaC-like family protein): enables, IDA PMID:24214398; IEA
